MP_ABNORMAL_CEREBELLUM_VERMIS_LOBULE_MORPHOLOGY
Mus musculus, MSigDB 2026.2.Mm, Mammalian Phenotype Ontology

any structural anomaly of the region of a cerebellar lobule that resides in the central section of the cerebellum between the two hemispheres; in humans, vermis lobule regions may be nearly continuous with the cerebellar hemisphere lobules dorsally but are separated by deeper longitudinal fissues in the ventral regions; in mammals, the vermis portion of the cerebellum has a foliation pattern along the AP axis that is distinct from the lateral cerebellar hemispheres

Exact source: MP:0009957

Members (9):
- Arcn1 (archain 1)
- Chd7 (chromodomain helicase DNA binding protein 7)
- En2 (engrailed 2)
- Gabrb3 (GABRB3, gamma-aminobutyric acid type A receptor subunit beta 3)
- Mid1 (midline 1)
- Msx2 (msh homeobox 2)
- Unc5c (unc-5 netrin receptor C)
- Wwox (WW domain-containing oxidoreductase)
- Zic3 (zinc finger protein of the cerebellum 3)
